# Absence of the sacrum

Organism: Homo sapiens
Source: Human Phenotype Ontology gene annotations

Absence (aplasia) of the sacrum.

Genes with this phenotype in their diseases (10):
- FANCB (FA complementation group B): VACTERL with hydrocephalus (ORPHA:3412, occasional)
- FUZ (fuzzy planar cell polarity protein): neural tube defects, susceptibility to (OMIM:182940)
- HAAO (3-hydroxyanthranilate 3,4-dioxygenase): vertebral, cardiac, renal, and limb defects syndrome 1 (OMIM:617660, 11/12)
- MNX1 (motor neuron and pancreas homeobox 1): Currarino triad (OMIM:176450, 1/22)
- NODAL (nodal growth differentiation factor): heterotaxy, visceral, 5, autosomal (OMIM:270100, 2/35)
- PTH1R (parathyroid hormone 1 receptor): Eiken syndrome (ORPHA:79106, frequent)
- TBXT (T-box transcription factor T): neural tube defects, susceptibility to (OMIM:182940); sacral agenesis-abnormal ossification of the vertebral bodies-persistent notochordal canal syndrome (OMIM:615709, 3/3)
- VANGL1 (VANGL planar cell polarity protein 1): familial caudal dysgenesis (OMIM:600145); neural tube defects, susceptibility to (OMIM:182940)
- VANGL2 (VANGL planar cell polarity protein 2): neural tube defects, susceptibility to (OMIM:182940)
- ZIC3 (Zic family zinc finger 3): heterotaxy, visceral, 1, X-linked (OMIM:306955, 1/11)

Identifier: HP:0010305
Synonyms: Absent sacrum; Sacral agenesis
Parent terms: is a Aplasia/Hypoplasia of the sacrum
